Organism: Rattus norvegicus
Source: TISSUES (Jensen lab), knowledge channel; confidence from 1 to 5
Aspect: BrendaTissueOBO

Genes annotated directly: confidence 4, UniProtKB-RC (333):
Plk2, Prr5l, Hnrnpu, Dtwd1, Fbln5, Gipc1, Phf11, Cc2d1a, Atf3, Dzip1l, Lfng, Adrm1, Gnb1, Rnh1, Anxa1, Smim7, Chmp4c, Il1rn, Arhgef2, Palm, Nme4, Ccl6, Psen1, Sftpa1, Mapkap1,
Tbc1d2, Rrs1, Efemp1, Tax1bp1, Lypla2, Mapre2, Map3k11, Rab5c, Pygl, Tprkb-2, Pa2g4, Nudt19, Uba3, Ctf1, Vipr1, Eif1ad, Rab7a, Arl6ip6, Skap2, Ca4, Snip1, Pabpc1, Dlst, Rab8a, Gja5,
Ppp2ca, C5ar1, Stc1, Ddx39b, Rpl6, Trim28, Oplah, Ccl3, Armc9, Hbs1l, Nln, Prkcd, Ltbp2, Dpep1, Vamp2, Depp1, Efna1, Calhm2, Stk40, Prnp, Sppl2b, Icam1, C1h10orf88, Ccdc80, Cnot10,
Tspan2, Mrps15, Sod1, Scgb1a1, Wipf1, Septin2, Mmp2, Spast, Carhsp1, Pdlim2, Glp1r, Htra1, Isca1, Plpp6, Cenpl, Ccdc117, Plvap, Gucy1a1, Tram1, Mmd, Nedd4, Gstt2, Fgfr4, Os9, Vcam1,
Rbfox2, Tada2a, Snd1, Cyb5r4, Tomm70, Baiap2, Pla1a, Sdhaf2, Slco2a1, Adora2a, Dnm2, Ccl11, Ybx1, Lrrn3, Kl, Plekhm1, Artn, Ptger2, Lamp3, Tra2b, Cxcl2, Esm1, Rrad, Lmbrd1, Cpq,
Bag5, Fxyd6, Sirt7, Snupn, Calcoco1, Tp53i11, Rad23b, Lxn, Ywhab, Ncln, Errfi1, Slc16a1, Aplnr, Nsfl1c, Map2k5, Abhd12, Naa35, Dars1, Tmed5, Fkbp9, Gata2, Cul3, P2rx4, Dusp6, Cdipt,
Becn1, Hbp1, Adgrf5, Capg, Pdpn, Lcmt2, Sele, Mpp7, Rnf168, Ptger4, Aebp1, Glt8d1, Cyp2f4, Fbxo31, Pdlim1, Mxra8, Nup88, Veph1, Selp, Rpl15, Ezr, Cabp7, Epcam, Zcchc7, Rai14,
Hexim1, Parp16, Eln, Hnrnpf, Cept1, Prkch, Usp4, Yrdc, Aqp4, Pitpna, Egflam, Ska3, Rab9a, Gtf2i, Wif1, Aldh3a1, Pcmt1, Tmem100, Phlda3, Tpgs2, Gnai2, Tprkb, Trak2, Pdlim7, Ywhaz,
Bambi, Stn1, Pld1, Slc44a2, S1pr2, Smim3, Rpap2, Pbxip1, Ptgir, Mknk2, Cxcl1, Gstt1, Fastkd3, Ptafr, C1qbp, Slc66a2, Fgg, Zfp365, Ddc, C13h1orf115, Lmf2, Cep83, Itgb6, Gulp1, Slc49a4,
Spon2, Gpc3, LOC100912429, Fmo5, Ednra, RragB-2, Anapc5, Wdr45, Ppig, Irgm, Tes, Cdo1, Rragb, Atp2b4, Col3a1, Coro1a, Msln, Podxl, Camk1, Clk3, Sh2d4a, Csnk1g2, Rlig1, Acsm5, Pon3,
Mpi, Sftpc, Apln, Gckr, Aqp5, Pde9a, Tnfrsf11b, Gsn, Lyl1, Rflnb, Mpzl1, Hdgfl2, Acaa1a, Eif4e, Mvp, Insig1, Sh3gl1, Trim13, Hsph1, Ggps1, Krt19, Dhrs4, Eif5b-2, Zbtb42, Esam,
Eif2b3, Ptp4a1, Liph, Tdrd7, Ralb, Nol10, Gde1, B4galt4, Cavin2, Atic, Pkn1, Emp2, Mgat1, Wdpcp, Jun, LOC103689947, Lgals3bp, Btg2, Cdk4, Kdelr1, Arhgap15, Hopx, Mblac1, Sumo2, Cyyr1,
Cyp4b1, Mfap3, Ccn1, Gabra1, Ntf3, Pon2, Atp6v1c2, Snapc2, Ednrb, Kif22, Ace, Scn3b, Tp53i3, Ampd2, Ldha, Fmo2, Nbr1, Dcph1, Tspan13, Nt5dc2, Nfil3, Zfp467, Tsg101, Sftpd, Ackr5,
Acvrl1, Cnot9, Arglu1, Scarb1, Git2, Creb3l1, Il17re, Xrcc1

Further genes annotated to more specific terms (1):
Plekhb1

Term: lung
One of the usually paired compound saccular thoracic organs that constitute the basic respiratory organ of air-breathing vertebrates.
Identifier: BTO:0000763
Parent terms: is a respiratory system
Child terms with annotated genes: bronchoalveolar system (1)
